Compound: PMID23639540C13a
Species: Homo sapiens
Database: Probes & Drugs

Targets (11):
- ACVR1 (activin A receptor type 1): inhibitor; biochemical pActivity 7.27
- BMP4 (bone morphogenetic protein 4): cellular pActivity 6.85
- ACVR1B (activin A receptor type 1B): biochemical pActivity 5.23
- PRKAB1 (protein kinase AMP-activated non-catalytic subunit beta 1): biochemical pActivity 7.4
- BMPR1A (bone morphogenetic protein receptor type 1A): inhibitor; biochemical pActivity 7.98
- TGFBR1 (transforming growth factor beta receptor 1): biochemical pActivity 4.96
- ACVRL1 (activin A receptor like type 1): inhibitor; biochemical pActivity 7.38
- BMPR2 (bone morphogenetic protein receptor type 2): inhibitor; biochemical pActivity 7.8
- TGFBR2 (transforming growth factor beta receptor 2): inhibitor; biochemical pActivity 8.86
- KDR (kinase insert domain receptor): inhibitor; biochemical pActivity 8.77
- BMPR1B (bone morphogenetic protein receptor type 1B): inhibitor; biochemical pActivity 7.22
